Organism: Homo sapiens
Source: Enrichr library Rummagene transcription factors
Set type: gene sets mined from supplementary tables of open-access papers
Resource: https://rummagene.com/

Genes (26):
ACTN1, ALDOA, ANXA1, ANXA3, ARHGDIB, BASP1, CAT, CORO1A, CTSG, ENO1, GAPDH, GSN, GYG1, HSPA1B, HSPA5, ITGAM, LDHA, LTF, MPO, MYH9, PFN1, PGD, PRTN3, S100A8, S100A9,
SERPINB1

Gene list: PMC7721910-JEM 20200551 TableS1.docx-3-Common With NET Of LPS Treated PMN IRF6
Study: PMC7721910
